GO term: neuronal ribonucleoprotein granule
Species: Sus scrofa
Database: Gene Ontology annotations
Description: A ribonucleoprotein complex that is found in the cytoplasm of axons and dendrites, and transports translationally silenced mRNAs to dendritic synapses, where they are released and translated in response to specific exogenous stimuli.
Identifier: GO:0071598
Synonyms: neuronal RNP granule
Parent terms: is a cytoplasmic ribonucleoprotein granule; part of neuron projection cytoplasm
Aspect: cellular component
Evidence codes: IBA biological aspect of ancestor; IEA electronic annotation

Genes annotated directly (4):
- FMR1 (Fragile X messenger ribonucleoprotein 1): is active in, IEA | located in, IEA
- ARC (activity regulated cytoskeleton associated protein): is active in, IBA; IEA
- EIF4EBP2 (eukaryotic translation initiation factor 4E binding protein 2): is active in, IEA
- UHMK1 (U2AF homology motif kinase 1): is active in, IBA | located in, IEA
